# PMC9039264-Table_4.XLSX-RX_mRNA-Feature_RAX

Organism: Homo sapiens
Source: Harmonizome dataset Rummagene Transcription Factor Associations 2026
Set type: transcription factor
Association: gene-transcription factor associations from automated text-mining of biomedical literature
Measurement: association by text-mining

Genes (14):
- FRS3 (fibroblast growth factor receptor substrate 3)
- HIBADH (3-hydroxyisobutyrate dehydrogenase)
- TMEM244 (transmembrane protein 244)
- GPR158 (G protein-coupled receptor 158)
- TNFAIP3 (TNF alpha induced protein 3)
- GRPEL2 (GrpE like 2, mitochondrial)
- GSPT2 (G1 to S phase transition 2)
- OSBPL3 (oxysterol binding protein like 3)
- SCN3A (sodium voltage-gated channel alpha subunit 3)
- OLFM3 (olfactomedin 3)
- CELF3 (CUGBP Elav-like family member 3)
- RAB44 (RAB44, member RAS oncogene family)
- NCF4 (neutrophil cytosolic factor 4)
- PPP2R3A (protein phosphatase 2 regulatory subunit B''alpha)

Study: PMC9039264
